Organism: Canis lupus familiaris
Source: Gene Ontology annotations
Aspect: biological process
Evidence codes: IBA biological aspect of ancestor; IEA electronic annotation

Genes annotated directly (1):
- VIP (vasoactive intestinal peptide): involved in, IBA; IEA

GO term: epinephrine secretion
The regulated release of epinephrine by a cell. Epinephrine is a catecholamine hormone secreted by the adrenal medulla and a neurotransmitter, released by certain neurons and active in the central nervous system.
Identifier: GO:0048242
Synonyms: adrenaline secretion
Parent terms: is a catecholamine secretion
